syndactyly
Homo sapiens, Harmonizome dataset DISEASES Text-mining Gene-Disease Association Evidence Scores

A synostosis that results_in the fusion of two or more digits. (Human Disease Ontology, DOID_11193)

Set type: disease
Association: gene-disease associations from automated text-mining of biomedical literature
Measurement: association by text-mining

Genes (197):
FRAS1, NOG, HOXD13, FGFR2, FREM2, FREM1, GJA1, DHCR7, GLI3, GDF5, FBXW4, NECTIN4, LMBR1, CCNQ, EVX2, MSX2, FGF8, ZP2, SHH, CACNA1C, DLX1, SMOC1, FREM3, BMP4, CRIM1,
ROR2, SEM1, C17orf67, LRP4, MSX1, ADAMTS20, HOXD12, NUBP2, ATRNL1, SOST, BMPR1B, HOXD1, TP63, FBN2, NUBP1, VWA2, WNT9A, NEK1, EN1, HOXD11, SOSTDC1, ALX4, COL26A1, ISOC1, DLX6,
PORCN, NECTIN1, FGFR1, IHH, DLX5, LAMA5, FBLN1, FGF10, EVC, CCNL2, CHD2, HOXA13, ZFHX4, KLF7, ADAMTS9, BRD4, PIK3R2, YIPF4, FOXK2, EFNB1, CHRDL1, FGFR3, BMP7, MYO9A, EIF6,
NPNT, OFD1, HOXD8, GDF11, DOK7, CKAP5, PTER, WNT7A, GREM1, RAPSN, CIDEB, WDR35, DYNC2H1, CDK10, IFT80, BMP2, FGF4, IRF6, SOX9, FGF9, FBN1, ATRN, TNNT3, GRIP1, HOXD3,
TWIST1, GOSR2, BAG4, EBP, TRPV6, PTCH1, AFDN, SFRP2, CUL4B, SP8, KCNJ2, LRP6, HMX2, ADAMTS5, PRAC1, ABHD5, HMCN1, FGF6, HOXD10, MYCN, SYCN, SEMA5A, GJC2, ADAM23, RAB23,
SP6, STRA6, CHRD, LRP5, EVC2, ALDH1A3, KARS1, TCF12, GAS1, CTNND2, DAD1, PHF6, AMER1, FGF19, ADAM28, ADD2, BCOR, EN2, SUOX, SALL1, SELENON, TALDO1, SMAD5, EPHA7, SRY,
IKBKG, DLG3, ACVR2A, CDAN1, ANKH, SUFU, PROKR2, SIX2, FGF7, THEM4, WNT10B, APPL1, MYOT, HRAS, JAG1, FOXM1, LSS, NOTCH1, ITGA3, CA6, MUSK, MKKS, BBOX1, BBS4, TBX3,
ASPH, COL7A1, FGF1, CHRNA1, CPLX3, DSC3, WNT2, PROK2, NUMB, NHS, SPAST, LARGE1, NBN, ATXN1, CHD7, AKT3, JAG2, HMX1, EXT2, NID1, BMPR1A, ETS2
